Prunus avium: curated Gene Ontology annotations
Source: UniProt-GOA
Evidence codes: ISS sequence or structural similarity

phenylalanine ammonia-lyase activity (molecular function, GO:0045548)
- PAL1 (Phenylalanine ammonia-lyase 1): enables, ISS

cellular detoxification (biological process, GO:1990748)
- MT1 (Metallothionein-like protein 1): involved in, ISS
